microRNA set: Peroxisomal protein import
Species: Homo sapiens
Database: miEAA, miRPathDB Reactome mature

microRNAs (7):
- hsa-miR-130a-3p
- hsa-miR-301a-3p
- hsa-miR-301b-3p
- hsa-miR-3666
- hsa-miR-4295
- hsa-miR-454-3p
- hsa-miR-653-5p
